Organism: Homo sapiens
Source: Harmonizome dataset InterPro Predicted Protein Domain Annotations
Set type: protein domain
Association: protein-protein domain associations by sequence similarity to domain signatures
Measurement: association by computational motif search

Genes (17):
COL6A3 WFDC8 TFPI2 COL28A1 SPINT1 COL7A1 TFPI APLP2 SPINT3 PAPLN EPPIN-WFDC6 WFIKKN1 SPINT2 AMBP APP WFIKKN2 LRIT2

Gene list: Proteinase inhibitor I2, Kunitz, conserved site
Link: https://www.ebi.ac.uk/interpro/entry/IPR020901
